PMC6120446-peerj-06-5527-s007.xlsx-AB Up-Regulated Xu Et al-Gene Symbol
Homo sapiens, Enrichr library Rummagene signatures

Study: PMC6120446
Set type: gene sets mined from supplementary tables of open-access papers
Resource: https://rummagene.com/

Labelled up (537):
A4GALT, AARS1, AASS, ABCB10, ABHD2, ABL1, ACADS, ACSBG1, ACSL1, ADD2, AK1, AKAP8L, AKR1C1, AKR1C2, AKR1C3, AKR1C4, ALAD, ALDH5A1, ALG13, ALPL, ANK1, ANKRA2, ANLN, AP2B1, APPL2,
AQP1, AREL1, ARGLU1, ARHGAP19, ARHGEF2, ARHGEF37, ARL6IP1, ARL6IP6, ASAP1, ASCC3, ASPM, ATL3, ATP5IF1, ATP6V0D1, ATP7A, ATXN7, AZIN1, B3GALNT1, B3GLCT, B3GNT2, B4GALT1, BBX, BCL11A, BMPR2, BTAF1,
BUB1B-PAK6, BUB3, C1GALT1, C2CD5, CA1, CA2, CA8, CABLES2, CALCOCO2, CAPN2, CAPRIN2, CAPS2, CARNMT1, CCDC14, CCDC15, CCDC18, CCNT2, CCS, CD36, CD44, CD47, CDC27, CDC7, CDK1, CDK2,
CDK5RAP2, CDKN2C, CDYL2, CENPF, CENPH, CENPU, CEP135, CEP152, CEP192, CEP350, CEP68, CEP85, CGGBP1, CHMP2B, CHST12, CIP2A, CIT, CLCN4, CLK4, CNTLN, CPEB1, CPVL, CR1, CR1L, CRAT,
CREBL2, CREBZF, CRLS1, CRTC3, CSNK1G3, CTDSPL, CTNNA1, CTSE, CYBRD1, DAAM1, DCAF11, DCAF8, DCTN4, DCUN1D4, DDB2, DDI2, DDX17, DDX60, DECR2, DEK, DEPDC1, DGKA, DGKH, DHRS13, DNAJA4,
DNAJC21, DNASE1L1, DNM1L, DOCK9, DSG2, DST, ECT2, EGFL8, EHD3, EID3, EIF1B, EIF5A, EIF5AL1, ENPP7, ENSA, ENTPD5, EPB42, EPDR1, EXOC5, FAM131A, FAM13A, FAM76A, FAR1, FAS, FCGR2A,
FCHO2, FGFR1OP2, FHIP2A, FN3KRP, FOXM1, FOXO1, FOXP1, FSD1L, FZD6, G2E3, GAB3, GAD1, GAS2L3, GATAD2B, GCLM, GCNT2, GFI1B, GKAP1, GLCE, GLIPR2, GNAQ, GON4L, GPR27, GPSM2, GRINA,
GTF2A1, GTPBP1, GTSF1, GUCD1, GXYLT1, HACD1, HAGH, HAUS3, HAUS4, HAUS6, HBB, HBD, HEBP1, HERC6, HES6, HIPK1, HMGB1, HNRNPH1, HNRNPH3, HOOK1, HP1BP3, HSDL2, HTATIP2, IFIH1, IKZF1,
ILKAP, IMPA2, INIP, INTS6, IQGAP3, IQSEC1, IRF2BP2, ITGB1, ITPKB, ITSN2, JADE2, JAK1, JAK2, KANK1, KATNBL1, KCTD18, KDM6A, KHNYN, KIAA0930, KIF14, KIF20A, KIF21A, KIF26A, KIFC2, KLHDC8A,
KLHL42, KLHL7, KNL1, KRR1, LANCL1, LAPTM4A, LCAT, LDLRAD4, LGALS3, LPCAT3, LRP1, LRP11, LRRC37A, LRRC37A2, LRRC37A3, LRRC37B, LRRC75A, LRRFIP2, LSM11, LXN, LYRM7, LYSMD2, MACROH2A1, MAMLD1, MAN2A1,
MANEA, MAOA, MAP3K20, MAP3K5, MAP9, MARCHF6, MARCHF8, MBOAT2, MCUR1, MED25, METAP2, METTL21A, METTL4, METTL9, MFHAS1, MFSD6, MGAT4B, MGLL, MICALL1, MINDY3, MKI67, MMD, MOB3C, MOSPD1, MRPL43,
MSL2, MSRB3, MTMR12, MTURN, MXD3, MXRA7, MYO1D, NAPRT, NBR1, NCEH1, NDFIP1, NDRG1, NEDD4, NEDD4L, NEK1, NEK2, NEMP1, NEURL1B, NFIA, NFIC, NMI, NMRK1, NNT, NQO2, NR2C1,
NRIP3, NSD2, NT5M, NUCKS1, NUF2, NUMA1, NUP210, NXPE3, OCRL, OGFRL1, OPTN, OSBPL2, OSM, OTUD1, PAFAH1B1, PAK6, PAPOLA, PARP10, PBK, PBX3, PCLAF, PCMTD1, PCNP, PCYT1B, PDIK1L,
PDZD8, PDZK1IP1, PFKM, PGAP4, PHC3, PHF11, PHKB, PICALM, PIGC, PIGK, PIGQ, PIK3AP1, PIR, PKD2, PKN2, PLEKHF2, PLEKHH3, PLOD3, PLSCR4, PNISR, POLQ, PON2, PPDPF, PPM1A, PPP2R1B,
PRC1, PRIMPOL, PRPS2, PRRG4, PSAT1, PSIP1, PSMF1, PTTG1IP, PURA, RAB10, RAB18, RAB22A, RABGAP1L, RACGAP1, RAD21, RAD51AP1, RADX, RALGPS2, RANBP10, RAP1A, RARRES1, RASEF, RBM12B, RBM5, RC3H1,
RC3H2, RCCD1, RCL1, RCOR3, REC8, REPS2, RESF1, RETREG2, RETREG3, REV1, REXO2, RFXAP, RHBDD1, RIMKLB, RIMS3, RIPOR1, RNF141, RNF144A, RNF217, RO60, ROGDI, RPS6KC1, RRAGC, RRM1, RUMY1,
RUMY2, RUMY3, RUMY4, SACK1D, SAMD9L, SAR1A, SCARB2, SCPEP1, SEC14L4, SEC22B, SEC63, SELENOP, SENP6, SENP7, SERINC5, SETD2, SFI1, SIK2, SIMC1, SLC11A2, SLC22A16, SLC22A5, SLC25A37, SLC25A38, SLC25A40,
SLC31A1, SLC40A1, SLC46A3, SLC50A1, SLC9B2, SLFN11, SLFN13, SLK, SMC2, SMC4, SNTB1, SNW1, SNX3, SOS2, SOX6, SPART, SPPL2A, SPTA1, SRBD1, SRSF6, SSBP3, SSR1, ST6GALNAC4, STRIP2, STX17,
SUB1, SUCO, SUDS3, SUMO3, SVIP, SYNE3, SZT2, TAB3, TACC1, TAF1, TAF1L, TAF9B, TAPT1, TASOR, TBC1D2B, TDP1, TENT4B, TESC, TFDP1, TFDP3, TFRC, TGM2, THEMIS2, THRB, TIAL1,
TLCD4, TLK1, TM7SF3, TM9SF3, TMBIM6, TMEM131, TMEM14B, TMEM14C, TMEM14DP, TMEM14EP, TMEM50B, TMOD1, TMOD2, TMPO, TNS3, TOP2A, TPGS2, TPM1, TPR, TRIM10, TRIM58, TRIOBP, TRPM7, TSEN15, TSPAN33,
TSPAN5, TSPO2, TTC32, TTK, TUBB2A, TUBE1, TUBG2, TULP3, TUT7, TXNDC16, UBAC1, UBE2D3, UBN2, UBR4, UGGT1, UNC119B, USP14, USP31, USP32, USP6, VANGL1, VEGFA, VPS13B, VTI1B, VWA8,
WDFY1, WDR31, WDR76, YIPF6, YY1AP1, ZBTB4, ZC3H6, ZFP62, ZFYVE1, ZNF367, ZNF605, ZNF880
